# positive regulation of lipid biosynthetic process

Organism: Gallus gallus
Source: Gene Ontology annotations
Aspect: biological process
Evidence codes: IEA electronic annotation

Any process that activates or increases the frequency, rate or extent of the chemical reactions and pathways resulting in the formation of lipids.

Genes annotated directly: involved in, IEA (8):
- MTOR (mechanistic target of rapamycin)
- SRSF1 (serine and arginine rich splicing factor 1)
- FAM120C (family with sequence similarity 120C)
- NR1H3 (nuclear receptor subfamily 1 group H member 3)
- PPARA (peroxisome proliferator activated receptor alpha)
- SIRT4 (sirtuin 4)
- PCK1 (phosphoenolpyruvate carboxykinase 1)
- MLXIPL (MLX interacting protein like)

Further genes annotated to more specific terms (33):
ABCD2 ABCG1 ABCG4 ACSL3 APOA4 APOA5 BMP6 CD74 CHP1 DGKH ELOVL5 ENPP7 FGF1 FSHB GNAI1 INFG KAT2B LPGAT1 MAPK3 MBTPS2 MC2R NR1D1 PAQR3 PITPNM1 PITPNM2
PLCH2 SCAP SCARB1 SIRT2 SLC45A3 SREBF1 SREBF2 STAR

Identifier: GO:0046889
Synonyms: positive regulation of lipid anabolism; positive regulation of lipid biosynthesis; positive regulation of lipid formation; positive regulation of lipid synthesis; positive regulation of lipogenesis; up regulation of lipid biosynthetic process
Parent terms: is a positive regulation of biosynthetic process; is a positive regulation of lipid metabolic process; is a regulation of lipid biosynthetic process
Regulates: positively regulates lipid biosynthetic process
Child terms with annotated genes: positive regulation of triglyceride biosynthetic process (3); positive regulation of steroid biosynthetic process (16); positive regulation of fatty acid biosynthetic process (10); positive regulation of phospholipid biosynthetic process (6); positive regulation of sphingolipid biosynthetic process (1)
